proteasome-associated autoinflammatory syndrome
Danio rerio, Alliance of Genome Resources disease annotations

An autoinflammatory disease that is characterized by early onset, dermatitis, dysregulation of the immune response and variable features of recurrent fever, joint contractures, lipodystrophy, hepatosplenomegaly, anemia and calcifications.

Identifier: DOID:0060913
Synonyms: proteasome-associated autoinflammatory syndromes; PROTEOSOME-ASSOCIATED AUTOINFLAMMATORY SYNDROME
Parent terms: is a autoinflammatory disease; is a lipodystrophy; is a Hereditary Autoinflammatory Diseases
Child terms with annotated genes: proteasome-associated autoinflammatory syndrome 1 (4); proteosome-associated autoinflammatory syndrome 2 (1); proteosome-associated autoinflammatory syndrome 4 (1); proteosome-associated autoinflammatory syndrome 3 (1); proteosome-associated autoinflammatory syndrome 5 (1)
Evidence codes: IEA electronic annotation

Associated genes (2):
- psmb9a (proteasome 20S subunit beta 9a): implicated via orthology, IEA based on PSMB9 (Hsa)
- psmb9b (proteasome 20S subunit beta 9b): implicated via orthology, IEA based on PSMB9 (Hsa)

Further genes annotated to more specific terms (8):
- pomp (proteasome maturation protein)
- psmb10 (proteasome 20S subunit beta 10)
- psmb11a (proteasome 20S subunit beta 11a)
- psmb11b (proteasome 20S subunit beta 11b)
- psmb4 (proteasome 20S subunit beta 4)
- psmb5 (proteasome 20S subunit beta 5)
- psmb8a (proteasome 20S subunit beta 8A)
- psmg2 (proteasome (prosome, macropain) assembly chaperone 2)
